Disease: spastic quadriplegic cerebral palsy 3
Species: Caenorhabditis elegans
Database: Alliance of Genome Resources disease annotations
Description: A spastic quadriplegic cerebral palsy that has material basis in homozygous mutation in the ADD3 gene on chromosome 10q24.
Identifier: DOID:0081361
Synonyms: ADD3-RELATED CONDITION; CPSQ3
Parent terms: is a autosomal recessive disease; is a spastic quadriplegic cerebral palsy
Evidence codes: IEA electronic annotation

Associated genes (2):
- add-1 (Adducin-related protein 1;Class II aldolase/adducin N-terminal domain-containing protein): implicated via orthology, IEA based on ADD3 (Hsa), hts (Dme)
- add-2 (Adducin-related protein 2;Class II aldolase/adducin N-terminal domain-containing protein): implicated via orthology, IEA based on ADD3 (Hsa), hts (Dme)
